Organism: Saccharomyces cerevisiae S288C
Source: Alliance of Genome Resources disease annotations
Evidence codes: IEA electronic annotation; ISS sequence or structural similarity

Associated genes (2):
- GOR1 (glyoxylate reductase): implicated via orthology, IEA based on GRHPR (Hsa)
- AGX1 (alanine--glyoxylate transaminase): implicated, ISS based on AGXT (Hsa) PMID:18782763

Disease: primary hyperoxaluria
A carbohydrate metabolic disorder characterized by impaired glyoxylate metabolism resulting in accumulation of oxalate throughout the body typically manifesting as kidney and bladder stones.
Identifier: DOID:2977
Synonyms: primary hyperoxalurias; primary oxalosis; primary oxaluria; primary oxalurias
Parent terms: is a carbohydrate metabolic disorder; is a Hyperoxaluria
Child terms with annotated genes: primary hyperoxaluria type 1 (1); primary hyperoxaluria type 2 (1)
